Organism: Homo sapiens
Source: ChEA3 tissue library, upper GI
Content: genes co-expressed with the factor in samples of this tissue

Co-expressed genes (300):
ZNF549, RP11-118B18.3, RPS26P13, CHST13, RHOH, LDHAP5, SMIM30, RPS12P27, CYCSP4, TLCD4-RWDD3, RP11-814E24.3, CTD-3214H19.4, FTLP14, CYP2C19, BCL2L15, HTR5BP, DNAH17, RP11-228M15.1, ZNF883, ETFBKMT, SAMD7, RPS3AP26, HAMP, ZNF17, RPL11,
RIMBP3B, RTP4, CTD-2213F21.1, ST13P21, AC069257.6, ARMC12, EXOC8, DNM1P34, RPS27, RPL30, ITGB3BP, RLBP1, CGRRF1, NPIPB11, CIAO2B, RANBP6, HILPDA, ADAMTS7, OR7E104P, HAVCR1, RP11-360D2.2, C4orf46, MED9, CHRNA6, LRRC31,
STAG3L2, RPS4XP1, VN1R2, CDH19, SLC34A2, COLGALT2, R3HDML, PTPDC1, CH17-39B16.1, RP11-347C18.1, PMF1, IKZF5, TOMM22, SYT10, GAPDHP44, TMEM14C, SLC18B1, ADGRG2, RP11-252I14.1, RPL35A, CYSLTR2, TMEM132C, C11orf98, ACTG1P9, GAGE1,
PSMD10, FAM50B, NUDT16L1, FAM156A, RP1-228P16.1, HNF1A, LRRC4B, CREB3L3, COLQ, AHI1, RP11-56B16.2, PPP1R2P4, BDKRB1, CUEDC2, RBM43, TMEM38A, FAM124B, THAP10, RP11-624J6.2, COX10, RPS2P4, AC093142.2, TCF7L1, ENOPH1, COX7A2L,
CTD-2192J16.15, SNRPD1, SLC4A1APP2, CXCR5, RP11-467J12.3, PCED1A, EZH2, RASA3, IGHVII-23-1, PAIP1P1, RPS3AP42, RP4-756H11.5, RP11-459A10.1, N4BP2L1, RP11-791G16.2, MOB3B, PIGZ, RPL21P104, MCOLN1, RNF44, GDF5-AS1, CECR2, CLEC1A, C9, SSBP2,
ERICH1, TRAIP, RPL18AP8, POFUT3, EFCAB5, RP11-158M2.6, BTF3L4P2, SIRPA, RP11-326C3.16, RPS29, ZCCHC8, PPIAP6, GGN, PTN, BLOC1S3, RAC1P4, C1orf54, FLCN, PPIAL4D, MYCBPAP, GSTO1, RPL7AP65, RBL1, SYCP3, KMT2E,
DDTL, TMEM243, SECISBP2, MCRIP2P1, RP11-118F2.2, PLEKHD1, RPS12, CASS4, VN1R80P, ZNF684, RPL37AP8, MTG1, ZNF610, DAND5, KATNAL2, MALSU1, GARIN2, RP5-961K14.2, AC010150.1, ELOVL4, RP11-389O22.4, PCP2, CLDN15, AC005251.3, DHRSX,
SLC16A9, SEC61A2, MPZ, AC004824.1, AC004824.2, ZSWIM5P2, COL16A1, RP4-675G8.3, ZNF300, ZNF639, EIF5A2, NFRKB, GPR83, PNN, RBM10, RPL19P21, CH17-264B6.3, AP000354.2, CTD-2086L14.1, RP1-228P16.7, CNPY2, PBX4, CAAP1, OR10AA1P, PTCD2,
HSPD1P11, RP11-100N21.1, AC073900.4, DGKE, ZNF556, SCN9A, RPS25, RP11-231C14.4, GMNN, TMEM131L, ARHGAP15, RP11-159H3.1, MTCYBP3, IFI27L1, EGFLAM, CTC-543D15.1, GNPTG, ECHS1, PTPRZ1, TIPE3, DNAJC19, RPL6P29, C18ORF21, LGSN, EEF1GP5,
CH507-9B2.3, RP11-680H20.1, RNF167, AC004938.5, CD320, PDE6B, SMDT1, RPL9P8, RP1-190J20.2, RPS7, RP11-578F21.1, SERTAD4BP, CIAO3, EFNA1, TTK, UBA52, CEP68, SMYD3, RPS27AP2, CDCA7L, RP11-638L3.4, RPL34, PRKN, TXNDC16, RP11-175B9.3,
GDPD2, AL353898.1, MACROH2A1, TSHZ1, SIVA1, PPOX, RPL36A, CPAMD8, SERPINE2, APOC1, GPR141, MSI1, RP11-253E3.1, RPL24, CTD-2574D22.6, SYN3, SPATA31A7, PCDHB14, RPS28, TBKBP1, MCHR2, RIMBP3, HTR1E, SLC25A20, BTK,
ZMAT1, SLC66A1, BRCA1, TIGD6, ABI2, HHIP, IL31RA, RP11-114H23.3, CTD-2063L20.1, TXNL1, ST3GAL6, EIF4A1P2, POLR1F, MIOX, SNRNP35, ZNF382, RPL37A, ZGRF1, HOXA6, YTHDC1, RP11-324J13.1, KATNBL1, ZNF711, LCN12, OLFML2A

Transcription factor: NFYC (nuclear transcription factor Y subunit gamma)
